mitochondrial fragmentation involved in apoptotic process
Bos taurus, Gene Ontology annotations

The change in the morphology of the mitochondria in an apoptotic cell from a highly branched network to a fragmented vesicular form.

Identifier: GO:0043653
Parent terms: is a apoptotic mitochondrial changes
Aspect: biological process
Evidence codes: IBA biological aspect of ancestor; IEA electronic annotation; ISS sequence or structural similarity

Genes annotated directly (7):
- A0A3Q1MR62: involved in, IBA
- BAX (BCL2 associated X, apoptosis regulator): involved in, ISS
- DNM1L (dynamin 1 like): involved in, IBA; IEA
- BNIP3 (BCL2 interacting protein 3): involved in, IBA
- ATG3 (autophagy related 3): involved in, ISS; IEA
- BNIP3L (BCL2 interacting protein 3 like): involved in, IBA
- VPS35 (VPS35 retromer complex component): involved in, IEA
